# Substance Dependence

Organism: Homo sapiens
Source: DisGeNET, all sources
Class: Mental or Behavioral Dysfunction

Score 0.3 or more (115):
- OPRM1 (opioid receptor mu 1)
- DRD2 (dopamine receptor D2)
- CNR1 (cannabinoid receptor 1)
- CHRM2 (cholinergic receptor muscarinic 2)
- OPRD1 (opioid receptor delta 1)
- SLC6A4 (solute carrier family 6 member 4)
- FAAH (fatty acid amide hydrolase)
- NPY (neuropeptide Y)
- SLC22A3 (solute carrier family 22 member 3)
- ADARB2 (adenosine deaminase RNA specific B2 (inactive))
- ATP1B1 (ATPase Na+/K+ transporting subunit beta 1)
- CDH13 (cadherin 13)
- CFTR (CF transmembrane conductance regulator)
- CHRNA5 (cholinergic receptor nicotinic alpha 5 subunit)
- CYP2D6 (cytochrome P450 family 2 subfamily D member 6 (gene/pseudogene))
- DDX1 (DEAD-box helicase 1)
- DNAH8 (dynein axonemal heavy chain 8)
- DOCK1 (dedicator of cytokinesis 1)
- DSCAM (DS cell adhesion molecule)
- EHHADH (enoyl-CoA hydratase and 3-hydroxyacyl CoA dehydrogenase)
- ETV6 (ETS variant transcription factor 6)
- FHIT (fragile histidine triad diadenosine triphosphatase)
- GRIA4 (glutamate ionotropic receptor AMPA type subunit 4)
- GRIK2 (glutamate ionotropic receptor kainate type subunit 2)
- GRM5 (glutamate metabotropic receptor 5)
- GRM7 (glutamate metabotropic receptor 7)
- INSR (insulin receptor)
- AFF3 (ALF transcription elongation factor 3)
- ABLIM1 (actin binding LIM protein 1)
- MSRA (methionine sulfoxide reductase A)
- MYO6 (myosin VI)
- NRCAM (neuronal cell adhesion molecule)
- PBX1 (PBX homeobox 1)
- PDE1C (phosphodiesterase 1C)
- PMAIP1 (phorbol-12-myristate-13-acetate-induced protein 1)
- PRKCE (protein kinase C epsilon)
- PRKCH (protein kinase C eta)
- QSOX1 (quiescin sulfhydryl oxidase 1)
- RAD51B (RAD51 paralog B)
- SLC10A2 (solute carrier family 10 member 2)
- EIPR1 (EARP complex and GARP complex interacting protein 1)
- CSRP3 (cysteine and glycine rich protein 3)
- BCAR3 (BCAR3 adaptor protein, NSP family member)
- MKNK1 (MAPK interacting serine/threonine kinase 1)
- PRPF4 (pre-mRNA splicing tri-snRNP complex factor PRPF4)
- PIWIL1 (piwi like RNA-mediated gene silencing 1)
- NRXN3 (neurexin 3)
- AKAP7 (A-kinase anchoring protein 7)
- CXCL14 (C-X-C motif chemokine ligand 14)
- CHD1L (chromodomain helicase DNA binding protein 1 like)
- SLK (STE20 like kinase)
- FARP1 (FERM, ARH/RhoGEF and pleckstrin domain protein 1)
- PATJ (PATJ crumbs cell polarity complex component)
- ABCC4 (ATP binding cassette subfamily C member 4 (PEL blood group))
- KLF12 (KLF transcription factor 12)
- PLA2R1 (phospholipase A2 receptor 1)
- LIMCH1 (LIM and calponin homology domains 1)
- SAMD4A (sterile alpha motif domain containing 4A)
- XPO6 (exportin 6)
- FKBP15 (FKBP prolyl isomerase family member 15)
- SYNE1 (spectrin repeat containing nuclear envelope protein 1)
- RHBDD3 (rhomboid domain containing 3)
- TIAM2 (TIAM Rac1 associated GEF 2)
- FAM184B (family with sequence similarity 184 member B)
- CTNNA3 (catenin alpha 3)
- CD274 (CD274 molecule)
- NME7 (NME/NM23 family member 7)
- POLR1D (RNA polymerase I and III subunit D)
- SLC45A2 (solute carrier family 45 member 2)
- MPC1 (mitochondrial pyruvate carrier 1)
- CHCHD3 (coiled-coil-helix-coiled-coil-helix domain containing 3)
- APPL2 (adaptor protein, phosphotyrosine interacting with PH domain and leucine zipper 2)
- CCDC91 (coiled-coil domain containing 91)
- PACS1 (phosphofurin acidic cluster sorting protein 1)
- FRMD4A (FERM domain containing 4A)
- WDR11 (WD repeat domain 11)
- PARVA (parvin alpha)
- MYO5C (myosin VC)
- TENM2 (teneurin transmembrane protein 2)
- GBA3 (glucosylceramidase beta 3 (gene/pseudogene))
- XYLT1 (xylosyltransferase 1)
- CSMD1 (CUB and Sushi multiple domains 1)
- CDCP1 (CUB domain containing protein 1)
- PCDH15 (protocadherin related 15)
- FAM184A (family with sequence similarity 184 member A)
- ZNF385D (zinc finger protein 385D)
- TTC21B (tetratricopeptide repeat domain 21B)
- THSD4 (thrombospondin type 1 domain containing 4)
- SEMA6D (semaphorin 6D)
- CSRNP3 (cysteine and serine rich nuclear protein 3)
- ZNF606 (zinc finger protein 606)
- FHOD3 (formin homology 2 domain containing 3)
- COLEC12 (collectin subfamily member 12)
- LRMDA (leucine rich melanocyte differentiation associated)
- RTL6 (retrotransposon Gag like 6)
- HYCC1 (hyccin PI4KA lipid kinase complex subunit 1)
- AGBL4 (AGBL carboxypeptidase 4)
- ZNF804A (zinc finger protein 804A)
- CADPS2 (calcium dependent secretion activator 2)
- SLC2A13 (solute carrier family 2 member 13)
- XKR4 (XK related 4)
- CSMD3 (CUB and Sushi multiple domains 3)
- ANO4 (anoctamin 4)
- BPIFA2 (BPI fold containing family A member 2)
- MACROD2 (mono-ADP ribosylhydrolase 2)
- MPP7 (MAGUK p55 scaffold protein 7)
- SPMIP5 (sperm microtubule inner protein 5)
- LDLRAD3 (low density lipoprotein receptor class A domain containing 3)
- OR51E1 (olfactory receptor family 51 subfamily E member 1)
- C19orf18 (chromosome 19 open reading frame 18)
- ZNF366 (zinc finger protein 366)
- CERS6 (ceramide synthase 6)
- HSPA12A (heat shock protein family A (Hsp70) member 12A)
- TMPRSS7 (transmembrane serine protease 7)
- C5orf63 (chromosome 5 open reading frame 63)

Score 0.1 to 0.3 (1):
PKNOX2

Score below 0.1, mostly text-mined (40):
- BDNF (brain derived neurotrophic factor)
- DRD5 (dopamine receptor D5)
- FKBP5 (FKBP prolyl isomerase 5)
- GABRA2 (gamma-aminobutyric acid type A receptor subunit alpha2)
- OPRK1 (opioid receptor kappa 1)
- PDYN (prodynorphin)
- POMC (proopiomelanocortin)
- AKR1A1 (aldo-keto reductase family 1 member A1)
- ANKK1 (ankyrin repeat and kinase domain containing 1)
- ACHE (acetylcholinesterase (Yt blood group))
- ADH1A (alcohol dehydrogenase 1A (class I), alpha polypeptide)
- ADH4 (alcohol dehydrogenase 4 (class II), pi polypeptide)
- ADH7 (alcohol dehydrogenase 7 (class IV), mu or sigma polypeptide)
- ALDH2 (aldehyde dehydrogenase 2 family member)
- COMT (catechol-O-methyltransferase)
- CYP2B6 (cytochrome P450 family 2 subfamily B member 6)
- DRD1 (dopamine receptor D1)
- DRD4 (dopamine receptor D4)
- F2R (coagulation factor II thrombin receptor)
- GABRG2 (gamma-aminobutyric acid type A receptor subunit gamma2)
- NRG1 (neuregulin 1)
- HTR1B (5-hydroxytryptamine receptor 1B)
- MAOA (monoamine oxidase A)
- NCAM1 (neural cell adhesion molecule 1)
- PENK (proenkephalin)
- SERPINA1 (serpin family A member 1)
- SLC18A2 (solute carrier family 18 member A2)
- TERC (telomerase RNA component)
- RGS20 (regulator of G protein signaling 20)
- PDLIM7 (PDZ and LIM domain 7)
- FAM53B (family with sequence similarity 53 member B)
- WASF2 (WASP family member 2)
- SIGMAR1 (sigma receptor chaperone 1)
- RGS17 (regulator of G protein signaling 17)
- DISC1 (DISC1 scaffold protein)
- TTC12 (tetratricopeptide repeat domain 12)
- PPP1R1B (protein phosphatase 1 regulatory inhibitor subunit 1B)
- COL25A1 (collagen type XXV alpha 1 chain)
- LINC01854 (long independently transcribed non-coding RNA 1854)
- LINC02052 (long independently transcribed non-coding RNA 2052)

UMLS: C0038580
